calmodulin-activated dual specificity 3',5'-cyclic-GMP, 3',5'-cyclic-AMP phosphodiesterase activity
Caenorhabditis elegans, Gene Ontology annotations

Catalysis of the reactions: 3',5'-cyclic AMP + H2O = AMP + H+ and 3',5'-cyclic GMP + H2O = GMP + H+; this activity is activated by binding to calcium-bound calmodulin.

Identifier: GO:0004117
Parent terms: is a 3',5'-cyclic-AMP phosphodiesterase activity; is a 3',5'-cyclic-GMP phosphodiesterase activity
Aspect: molecular function
Evidence codes: IBA biological aspect of ancestor

Genes annotated directly (1):
- pde-1 (Phosphodiesterase;putative 3',5'-cyclic phosphodiesterase pde-1): enables, IBA
